Transcription factor: SRPK2 (SRSF protein kinase 2)
Species: Homo sapiens
Database: TFLink, small- and large-scale evidence

Targets (54):
ACSS2, ADAMTS9, ANKRD30BL, ATP6V1C2, BCAT1, BTBD8, C6orf47, CDCA7L, CIBAR1, CISD2, CLEC2D, DCC, DLG1, DRAM2, DYRK4, EZH1, FAM184B, FARP2, FMN2, GDA, GIT2, GTF2H4, HOXC6, HR, HSPG2,
KLRF2, KRABD3, LRBA, LRRC43, MAB21L2, MAP4K1, MMAA, MROH7, MYOZ2, NMT2, OR2L3, PFKP, PTGER4, RAB2A, RORA, SLC22A11, SLTM, SOS1, SPMIP4, SPTBN2, SPTLC3, SYTL2, TARS3, TCP11L2, THOC2,
THOC5, UBE2D3, VARS2, VCP
